Therapeutic Target Database, discontinued target

Drugs by highest clinical status
Discontinued in Phase 3: INS 316 (agonist)
Investigative: NF546 (agonist); dATP (agonist); NF157 (antagonist); NF340 (antagonist); NAADP (agonist); BzATP (agonist); ATPgammaS (agonist); 2MeSATP (agonist)

Function: Receptor for ATP and ADP coupled to G-proteins that activate both phosphatidylinositol-calcium and adenylyl cyclase second messenger systems. Not activated by UTP or UDP.
Synonyms: P2Y11
Gene: P2RY11
Target: P2Y purinoceptor 11 (P2RY11)
